familial atrial fibrillation 1
Homo sapiens, Rat Genome Database disease ontology annotations

A familial atrial fibrillation that has material basis in variation in the chromosome region 10q22-q24.

Identifier: DOID:0061370
Synonyms: Atfb1
Parent terms: is a familial atrial fibrillation; is a autosomal dominant disease
Evidence codes: IAGP association of genotype and phenotype

Genes annotated directly (3):
- PITX2 (paired like homeodomain 2): IAGP from ClinVar PMID:25741868
- KCNJ2 (potassium inwardly rectifying channel subfamily J member 2): IAGP from ClinVar PMID:11371347
- SCN1B (sodium voltage-gated channel beta subunit 1): IAGP from ClinVar PMID:28492532
